GO term: penicillin metabolic process
Species: Aspergillus nidulans FGSC A4
Database: Gene Ontology annotations
Description: The chemical reactions and pathways involving any antibiotic that contains the condensed beta-lactamthiazolidine ring system. Penicillins are produced naturally during the growth of various microfungi of the genera Penicillium and Aspergillus.
Identifier: GO:0042316
Synonyms: penicillin metabolism
Parent terms: is a sulfur compound metabolic process; is a secondary metabolic process; is a monocarboxylic acid metabolic process; is a lactam metabolic process
Child terms with annotated genes: penicillin biosynthetic process (15)
Aspect: biological process
Evidence codes: IMP mutant phenotype

Genes annotated directly (2):
- hdaA (histone deacetylase HDA1): acts upstream of or within, IMP PMID:17616629; IMP PMID:20219692
- ppoA: acts upstream of or within, IMP PMID:16420358

Further genes annotated to more specific terms (15):
acvA, ANIA_01202, ANIA_03034, ANIA_06775, ANIA_10215, fadA, fphA, ipnA, mpkB, palA, palB, palC, palF, penDE, pkcA
